# NONHSAG033938

Organism: Homo sapiens
Source: miEAA, NPInter precursor

microRNAs (3):
- hsa-mir-24-1
- hsa-mir-148b
- hsa-mir-148a
